retinitis pigmentosa 1
Rattus norvegicus, Alliance of Genome Resources disease annotations

A retinitis pigmentosa that has material basis in mutation in the RP1 gene on chromosome 8q12.

Identifier: DOID:0110390
Synonyms: RP1; RP1-RELATED CONDITION; RP1-RELATED DISORDERS; RP1-RELATED RECESSIVE RETINOPATHY; RP1-RELATED RETINAL DYSTROPHY
Parent terms: is a autosomal dominant disease; is a autosomal recessive disease; is a retinitis pigmentosa
Evidence codes: IEA electronic annotation

Associated genes (1):
- Rp1 (RP1, axonemal microtubule associated): implicated via orthology, IEA based on RP1 (Hsa), Rp1 (Mmu)
